protein O-linked glycosylation (GO:0006493)
Rattus norvegicus, miEAA, GO Annotations indirect mature

microRNAs (1):
rno-miR-290
